# Pan-macrophage, Kidney, Renal Clear Cell Carcinoma

Organism: Homo sapiens
Source: CellMarker 2.0
Tissue: Kidney
Condition: Renal Clear Cell Carcinoma

Marker genes (2):
- CD163 (CD163 molecule): experiment (PMID 34019793)
- CD69 (CD69 molecule): experiment (PMID 34019793)

Papers: Single-cell protein activity analysis identifies recurrence-associated renal tumor macrophages. Cell 2021 (PMID 34019793)
